Properdin deficiency
Homo sapiens, Enrichr library Rare Diseases AutoRIF Gene Lists

Set type: genes associated with a disease
Resource: https://amp.pharm.mssm.edu/geneshot/

Genes (55):
- ABO (ABO, alpha 1-3-N-acetylgalactosaminyltransferase and alpha 1-3-galactosyltransferase)
- AMT (aminomethyltransferase)
- ARC (activity regulated cytoskeleton associated protein)
- ARMS2 (age-related maculopathy susceptibility 2)
- C1R (complement C1r)
- C1S (complement C1s)
- C2 (complement C2)
- C3 (complement C3)
- C4A (complement C4A (Chido/Rodgers blood group))
- C4B (complement C4B (Chido/Rodgers blood group))
- C4BPA (complement component 4 binding protein alpha)
- C5 (complement C5)
- C6 (complement C6)
- C7 (complement C7)
- C9 (complement C9)
- CA2 (carbonic anhydrase 2)
- CD4 (CD4 molecule)
- CD46 (CD46 molecule)
- CD55 (CD55 molecule (Cromer blood group))
- CD59 (CD59 molecule (CD59 blood group))
- CD86 (CD86 molecule)
- CFH (complement factor H)
- CFHR2 (complement factor H related 2)
- CFHR5 (complement factor H related 5)
- CFP (complement factor properdin)
- CR1 (complement C3b/C4b receptor 1 (Knops blood group))
- CRP (C-reactive protein)
- FAU (FAU ubiquitin like and ribosomal protein S30 fusion)
- FCN2 (ficolin 2)
- FH (fumarate hydratase)
- G6PD (glucose-6-phosphate dehydrogenase)
- HLA-A (major histocompatibility complex, class I, A)
- HLA-B (major histocompatibility complex, class I, B)
- IL10 (interleukin 10)
- INA (internexin neuronal intermediate filament protein alpha)
- LDLR (low density lipoprotein receptor)
- MAL (mal, T cell differentiation protein (MAL blood group))
- MASP2 (MBL associated serine protease 2)
- MBL2 (mannose binding lectin 2)
- MMP2 (matrix metallopeptidase 2)
- OTC (ornithine transcarbamylase)
- PIGG (phosphatidylinositol glycan anchor biosynthesis class G (EMM blood group))
- PIP (prolactin induced protein)
- POLE (DNA polymerase epsilon, catalytic subunit)
- REN (renin)
- RP1 (RP1 axonemal microtubule associated)
- RP2 (RP2 activator of ARL3 GTPase)
- RSPO4 (R-spondin 4)
- SERPING1 (serpin family G member 1)
- STAT1 (signal transducer and activator of transcription 1)
- TNF (tumor necrosis factor)
- TNFSF11 (TNF superfamily member 11)
- TNXA (tenascin XA (pseudogene))
- TNXB (tenascin XB)
- UNK (unk zinc finger)
